Organism: Mus musculus
Source: miEAA, miRPathDB GO Molecular function mature

microRNAs (6):
mmu-miR-1954, mmu-miR-1a-3p, mmu-miR-206-3p, mmu-miR-222-3p, mmu-miR-883a-3p, mmu-miR-883b-3p

microRNA set: kinase regulator activity
